iModulon: Phage-2 iModulon
Species: Pseudomonas putida KT2440
Database: iModulonDB, dataset precise321
Function: Phage related
Category: Phage
Method: independent component analysis of an RNA expression compendium
Expression variance explained: 1.33%

Member genes:
- PP_1535: putative Methyltransferase [Coenzyme transport and metabolism]
- PP_1539: conserved protein of unknown function
- PP_1540: conserved protein of unknown function
- PP_1543: conserved protein of unknown function
- PP_1545: conserved protein of unknown function
- PP_1546: conserved protein of unknown function
- PP_5473: putative transcriptional regulator, LuxR family [Transcription]
- PP_5474: conserved protein of unknown function of phage origin
- PP_1548: conserved protein of unknown function [Inorganic ion transport and metabolism]
- PP_1550: Transcriptional regulator, Cro/CI family [Function unknown]
- PP_1551: putative Phage replication protein O [Function unknown]
- PP_1552: putative Phage replication protein [Replication, recombination and repair]
- PP_1553: conserved protein of unknown function [Function unknown]
- PP_1554: conserved protein of unknown function [Function unknown]
- PP_1555: putative Phage integrase [Replication, recombination and repair]
- PP_1556: conserved protein of unknown function
- PP_1557: conserved protein of unknown function [Function unknown]
- PP_1558: conserved protein of unknown function [Function unknown]
- PP_1559: Holin [Function unknown]
- PP_1560: conserved protein of unknown function
- PP_1561: putative Phage holin [Replication, recombination and repair]
- PP_1562: putative Phage terminase, small subunit [Replication, recombination and repair]
- PP_1563: putative Phage terminase, large subunit [Transcription]
- PP_1564: conserved exported protein of unknown function
- PP_1565: Phage portal protein, HK97 family [Function unknown]
- PP_1566: Peptidase U35 [Function unknown]
- PP_1567: Capsid protein [Function unknown]
- PP_1568: conserved protein of unknown function
- PP_1569: conserved protein of unknown function
- PP_1570: Head-tail adaptor [Function unknown]
- PP_1571: conserved protein of unknown function [Function unknown]
- PP_1572: conserved protein of unknown function [Function unknown]
- PP_1573: putative Major tail protein [Function unknown]
- PP_1574: conserved protein of unknown function [Function unknown]
- PP_1575: conserved protein of unknown function
- PP_1576: putative Immunity protein [Function unknown]
- PP_1577: Phage tail tape meausure protein, lambda family [Cell cycle control, cell division, chromosome partitioning]
- PP_1578: conserved protein of unknown function [Function unknown]
- PP_5475: conserved protein of unknown function
- PP_1579: conserved protein of unknown function [Function unknown]
- PP_1580: conserved protein of unknown function
- PP_1581: BNR domain protein [Carbohydrate transport and metabolism]
- PP_1582: conserved protein of unknown function [Energy production and conversion]
- PP_1583: putative Structural protein P5
- PP_1584: conserved protein of unknown function [Function unknown]
- PP_5476: conserved protein of unknown function
- PP_3774: conserved protein of unknown function [Function unknown]
